Organism: Drosophila melanogaster
Source: Gene Ontology annotations
Aspect: biological process
Evidence codes: IDA direct assay; IMP mutant phenotype; TAS traceable author statement

Genes annotated directly (1):
- Vmat (Vesicular monoamine transporter): involved in, IDA PMID:15849736; IMP PMID:17267552; TAS PMID:17267552; TAS PMID:20472063

GO term: dopamine loading into synaptic vesicle
The active transport of dopamine neurotransmitters into a synaptic vesicle.
Identifier: GO:0160310
Parent terms: is a aminergic neurotransmitter loading into synaptic vesicle; is a organic hydroxy compound transport
